microRNA set: UCCACUG
Species: Homo sapiens
Database: miEAA, miRBase Seed family mature

microRNAs (1):
- hsa-miR-6509-3p
